Organism: Candida albicans SC5314
Source: Gene Ontology annotations
Aspect: biological process
Evidence codes: IBA biological aspect of ancestor

Genes annotated directly: involved in, IBA (5):
- CAALFM_C210050WA (ubiquitin-specific protease)
- DOT4 (ubiquitin-specific protease)
- UBP1 (ubiquitin-specific protease)
- CAALFM_CR05980WA (ubiquitin-specific protease)
- UBP13 (ubiquitin-specific protease)

Further genes annotated to more specific terms (4):
CDC37, FMP28, HSP90, SNL1

GO term: regulation of protein stability
Any process that affects the structure and integrity of a protein, altering the likelihood of its degradation or aggregation.
Identifier: GO:0031647
Parent terms: is a regulation of biological quality
Child terms with annotated genes: protein stabilization (4)
